# BARD1

Organism: Homo sapiens
Source: Harmonizome dataset Pathway Commons Protein-Protein Interactions
Set type: interacting protein
Association: protein-protein associations from low-throughput or high-throughput protein-protein interaction data
Measurement: association by data aggregation

BRCA1 associated RING domain 1. This gene encodes a protein which interacts with the N-terminal region of BRCA1. In addition to its ability to bind BRCA1 in vivo and in vitro, it shares homology with the 2 most conserved regions of BRCA1: the N-terminal RING motif and the C-terminal BRCT domain. The RING motif is a cysteine-rich sequence found in a variety of proteins that regulate cell growth, including the products of tumor suppressor genes and dominant protooncogenes. This protein also contains 3 tandem ankyrin repeats. The BARD1/BRCA1 interaction is disrupted by tumorigenic amino acid substitutions in BRCA1, implying that the formation of a stable complex between these proteins may be an essential aspect of BRCA1 tumor suppression. This protein may be the target of oncogenic mutations in breast or ovarian cancer. Multiple alternatively spliced transcript variants encoding different isoforms have been found for this gene. [provided by RefSeq, Sep 2013] (NCBI Entrez Gene Database, 580)

Genes (323):
KPNA3, H2BC3, NFKBIA, ABRAXAS2, FAT1, AURKB, TRAPPC11, MLH1, BCL3, BAG5, CBX3, ATP1B3, FANCC, E2F1, HNRNPC, PGAM5, DCC, PRKACA, TUT4, RBM39, ALB, TCERG1, MYC, WDR48, SRSF6,
MAX, WDR33, CDKN2AIP, CCDC148, ADNP, ATP1B1, FANCL, GNPAT, U2AF2, MEPCE, SLFN11, NOM1, LRRC41, TRAPPC8, LGALS8, PRPF40A, FANCF, SCAF11, DTNA, H2AC4, NR1H3, YWHAZ, ZBED4, AKAP8, HSPA14,
AGL, MTA2, ELOA, UNC13B, MT2A, DPY30, MOB4, MFAP1, KAT7, EWSR1, MOV10, TP53, BABAM1, PNN, UBXN1, THRAP3, PARN, SAMHD1, CCDC88A, HP1BP3, SMC1A, PTN, PCNA, LARP7, CHAMP1,
CAPZA1, COMMD1, SNRPB, SRSF5, GEMIN5, SCAF4, CHAF1B, C2orf69, SELENBP1, CCNA2, RFC2, H4C6, SMARCA4, YBX1, AKIP1, GTSE1, MED17, SRPK2, CAPZB, RBBP8, BRCA1, POLR2B, ZNF121, RBM22, KPNA4,
LGALS3, MCM6, H3-4, NPM1, IDI1, UBC, CASK, BEND3, FEZ1, BABAM2, MAPK1, RBM17, CRIPAK, CEP126, BRCC3, POLR2H, NKRF, SKP2, CBX5, CBX1, MSH2, TSR1, COPS2, HMMR, BRIP1,
UBE2E2, UBE2D1, NPM3, SRSF1, SRSF2, PCYT1A, MRPS22, ELAVL1, UBR5, MICAL3, H2BC7, FANCE, SSU72, AP1B1, TOPBP1, SNRPC, BCLAF1, FANCA, ING5, FMN1, CPSF6, NBN, ELP1, FBXO44, GIT1,
POLR1A, RFC4, TPX2, CPSF2, GEMIN4, PIAS1, FANCD2, CAP1, AKAP8L, DYRK1A, NOP53, UIMC1, DDX20, H2AC21, H2AC7, LIN7C, H2AC20, RRP1, DDX50, ZFP64, PFAS, BACH1, ERP44, HNF4A, LARP1,
CPNE1, UBE2E3, POU2F1, MSH3, HNRNPDL, ATM, SNRNP70, NAE1, SSH1, H2AZ2, LUC7L, UBA3, NPC2, FKBP3, EXOSC2, RBM25, POLR2E, ZNF768, POLR2A, LRIF1, SKIC8, F7, ACP2, TULP2, BRCA2,
CIRBP, KRI1, WDR26, PIAS4, CDK2, ZHX1, HNRNPLL, U2SURP, ATR, XRCC6, CNTN4, MSH6, FANCG, RPP30, SSB, AURKA, FKBP1A, CLASRP, DHX57, SRSF9, THNSL1, LAS1L, CDK9, RNGTT, NRDC,
WDR5, SRRM2, SRSF7, HNRNPUL2, INTS1, NINL, DDX39B, TACC1, XRCC5, SRRM1, CSTF1, ADNP2, PSMA7, TRMT1L, HIC2, TRA2B, SRPK1, CDK4, ASH2L, CCNK, RAD51, CHD3, PPM1G, PDZD8, RAD50,
GTF3C1, SUPT5H, CCAR1, TOP1, ABRAXAS1, HNRNPUL1, SIRT7, TRA2A, UBE3A, NR5A1, NSRP1, KBTBD7, GTF3C4, BRD7, CDK12, KAT5, H2AX, MDC1, CHD4, CPSF3, PUF60, POMZP3, FBXO5, SRSF10, FUCA1,
SMCHD1, UBE2N, U2AF1, UBE2E1, GPRASP2, DRG1, CCNE1, UBE2W, NOL9, NLN, UBE2D2, PCBP2, BCCIP, POGZ, LUC7L3, CDK13, OLA1, CCNT1, TRIM28, NCBP1, TMEM248, HAP1, LUC7L2, DCAF7, CHAF1A,
DNAI7, ERCC6L, UBE2U, MRE11, SETDB1, CDK1, ACP1, DCAF16, RELA, UBE2D3, RPS20, FKBP2, SNRNP200, STRAP, KPNB1, SNX3, SRSF4, PDXK, TBC1D1, EIF5B, COL1A1, ESR1, CSTF2

Link: http://www.ncbi.nlm.nih.gov/gene/580
